Organism: Danio rerio
Source: Gene Ontology annotations
Aspect: molecular function
Evidence codes: IBA biological aspect of ancestor; IDA direct assay; ISS sequence or structural similarity

Genes annotated directly (4):
- elavl1a (ELAV like RNA binding protein 1a): enables, IDA PMID:32423473
- jmjd6 (jumonji domain containing 6, arginine demethylase and lysine hydroxylase): enables, ISS
- lactb2 (lactamase, beta 2): enables, ISS; IBA
- nanos3 (nanos homolog 3): enables, IDA PMID:20948543

Genes annotated directly: enables, IBA (12):
- ago2 (argonaute RISC catalytic component 2)
- ago3a (argonaute RISC catalytic component 3a)
- ago3b (argonaute RISC catalytic component 3b)
- cnbpa (CCHC-type zinc finger, nucleic acid binding protein a)
- cnbpb (CCHC-type zinc finger, nucleic acid binding protein b)
- exosc10 (exosome component 10)
- ilf3b (interleukin enhancer binding factor 3b)
- rbm7 (RNA binding motif protein 7)
- si:ch211-197h24.6 (si:ch211-197h24.6)
- strbp (spermatid perinuclear RNA binding protein)
- zfr (zinc finger RNA binding protein)
- zfr2 (zinc finger RNA binding protein 2)

Further genes annotated to more specific terms (10):
- dazap1 (DAZ associated protein 1)
- dis3l2 (DIS3 like 3'-5' exoribonuclease 2)
- khdrbs2 (KH RNA binding domain containing, signal transduction associated 2)
- pabpc1a (poly(A) binding protein, cytoplasmic 1a)
- pabpn1l (PABPN1 like, cytoplasmic)
- pan3 (poly(A) specific ribonuclease subunit PAN3)
- rbms1a (RNA binding motif, single stranded interacting protein 1a)
- rbms3 (RNA binding motif, single stranded interacting protein)
- u2af2a (U2 small nuclear RNA auxiliary factor 2a)
- zc3h14 (zinc finger CCCH-type containing 14)

GO term: single-stranded RNA binding
Binding to single-stranded RNA.
Identifier: GO:0003727
Synonyms: ssRNA binding
Parent terms: is a RNA binding
Child terms with annotated genes: poly-pyrimidine tract binding (2); poly-purine tract binding (8)
